negative regulation of myoblast proliferation (GO:2000818)
Homo sapiens, miEAA, GO Annotations mature

microRNAs (4):
hsa-miR-1-3p, hsa-miR-133a-3p, hsa-miR-133b, hsa-miR-499a-5p
